Organism: Mus musculus
Source: Mouse Genome Informatics, Mammalian Phenotype annotations of single-gene genotypes

Genes whose perturbation gives this phenotype (7):
- Pkd1 (polycystin 1, transient receptor potential channel interacting): Pkd1<tm1Shh>/Pkd1<tm1.1Pcha> PMID:23064367
- Hsd17b7 (hydroxysteroid (17-beta) dehydrogenase 7): Hsd17b7<tm1Mpo>/Hsd17b7<tm1Mpo> PMID:20185768
- Ctcf (CCCTC-binding factor): Ctcf<em1Hyao>/Ctcf<em1Hyao> PMID:38951485
- Tsc2 (TSC complex subunit 2): Tsc2<tm1Tno>/Tsc2<tm1Tno> PMID:10096549
- Aldh1a2 (aldehyde dehydrogenase family 1, subfamily A2): Aldh1a2<tm1Ipc>/Aldh1a2<tm1Ipc> PMID:11245568
- Ptk2 (PTK2 protein tyrosine kinase 2): Ptk2<tm1Imeg>/Ptk2<tm1Imeg> PMID:7478517
- Fn1 (fibronectin 1): Fn1<tm1Hyn>/Fn1<tm1Hyn> PMID:8306876

Phenotype: thick myocardium
increased thickness of the heart muscle layer
Identifier: MP:0010656
Parent terms: is a abnormal myocardium layer morphology
